GO term: mitochondrial ribonuclease P complex
Species: Saccharomyces cerevisiae S288C
Database: Gene Ontology annotations
Description: A ribonuclease P complex located in the mitochondrion of a eukaryotic cell, where it catalyzes the 5' endonucleolytic cleavage of precursor tRNAs to yield mature tRNAs. The subunit composition of mitochondrial ribonuclease P complexes varies between species. The complex contains a single RNA molecule and a single protein molecule in yeast (PMID:12045094), but comprises three proteins and lacks an RNA component in humans.
Identifier: GO:0030678
Synonyms: mitochondrial RNase P complex
Parent terms: is a ribonuclease P complex; is a mitochondrial protein-containing complex
Aspect: cellular component
Evidence codes: IDA direct assay; IPI physical interaction

Genes annotated directly (2):
- RPM1 (ncRNA): part of, IDA PMID:3537697
- RPM2 (ribonuclease P): part of, IDA PMID:3537697; IPI PMID:8366116
